# decreased susceptibility to injury

Organism: Mus musculus (genes given as human orthologs)
Source: Harmonizome dataset MPO Gene-Phenotype Associations
Set type: phenotype
Association: gene-phenotype associations from phenotyping studies of knockout mice
Measurement: association by various assays depending on phenotype

less than the normal reaction to trauma, especially that by physical means (Mammalian Phenotype Ontology, MP_0005166)

Genes (120):
- ACE (angiotensin I converting enzyme)
- ADORA2A (adenosine A2a receptor)
- ADORA2B (adenosine A2b receptor)
- ADORA3 (adenosine A3 receptor)
- AGTR2 (angiotensin II receptor type 2)
- APOE (apolipoprotein E)
- AQP4 (aquaporin 4)
- BID (BH3 interacting domain death agonist)
- C3 (complement C3)
- C5 (complement C5)
- C6 (complement C6)
- CAMK2D (calcium/calmodulin dependent protein kinase II delta)
- CAMK2G (calcium/calmodulin dependent protein kinase II gamma)
- CAMTA2 (calmodulin binding transcription activator 2)
- CAVIN4 (caveolae associated protein 4)
- CCR2 (C-C motif chemokine receptor 2)
- CD300A (CD300a molecule)
- CD300LB (CD300 molecule like family member b)
- CD40 (CD40 molecule)
- CD40LG (CD40 ligand)
- CD44 (CD44 molecule (IN blood group))
- CEBPD (CCAAT enhancer binding protein delta)
- CFP (complement factor properdin)
- CHRNB2 (cholinergic receptor nicotinic beta 2 subunit)
- COL1A1 (collagen type I alpha 1 chain)
- CR2 (complement C3d receptor 2)
- CSRP3 (cysteine and glycine rich protein 3)
- CST3 (cystatin C)
- CTNNB1 (catenin beta 1)
- CX3CL1 (C-X3-C motif chemokine ligand 1)
- CX3CR1 (C-X3-C motif chemokine receptor 1)
- CXCR3 (C-X-C motif chemokine receptor 3)
- DAPK1 (death associated protein kinase 1)
- DUSP6 (dual specificity phosphatase 6)
- EGR1 (early growth response 1)
- EPAS1 (endothelial PAS domain protein 1)
- F11 (coagulation factor XI)
- F12 (coagulation factor XII)
- F2RL1 (F2R like trypsin receptor 1)
- FASLG (Fas ligand)
- FCGR3A (Fc gamma receptor IIIa)
- FCMR (Fc mu receptor)
- FHL1 (four and a half LIM domains 1)
- FOLH1 (folate hydrolase 1)
- GATA4 (GATA binding protein 4)
- GPR180 (G protein-coupled receptor 180)
- GPX3 (glutathione peroxidase 3)
- GRK5 (G protein-coupled receptor kinase 5)
- HERPUD1 (homocysteine inducible ER protein with ubiquitin like domain 1)
- HPRT1 (hypoxanthine phosphoribosyltransferase 1)
- IFNG (interferon gamma)
- IGHM (immunoglobulin heavy constant mu)
- IL13 (interleukin 13)
- IL18 (interleukin 18)
- IL1B (interleukin 1 beta)
- IL1R1 (interleukin 1 receptor type 1)
- IL4 (interleukin 4)
- IL6 (interleukin 6)
- ITGAM (integrin subunit alpha M)
- ITGB6 (integrin subunit beta 6)
- JUND (JunD proto-oncogene, AP-1 transcription factor subunit)
- KCNN4 (potassium calcium-activated channel subfamily N member 4)
- KLF5 (KLF transcription factor 5)
- LBP (lipopolysaccharide binding protein)
- LGALS3 (galectin 3)
- LIF (LIF interleukin 6 family cytokine)
- MAOA (monoamine oxidase A)
- MAP3K2 (mitogen-activated protein kinase kinase kinase 2)
- MAP3K5 (mitogen-activated protein kinase kinase kinase 5)
- MAPK8IP1 (mitogen-activated protein kinase 8 interacting protein 1)
- MAPK9 (mitogen-activated protein kinase 9)
- MASP2 (MBL associated serine protease 2)
- MEP1B (meprin A subunit beta)
- MGAT5B (alpha-1,6-mannosylglycoprotein 6-beta-N-acetylglucosaminyltransferase B)
- MIR22 (microRNA 22)
- MLKL (mixed lineage kinase domain like pseudokinase)
- MMP3 (matrix metallopeptidase 3)
- MMP7 (matrix metallopeptidase 7)
- MMP9 (matrix metallopeptidase 9)
- MYD88 (MYD88 innate immune signal transduction adaptor)
- MYLK (myosin light chain kinase)
- NAMPT (nicotinamide phosphoribosyltransferase)
- NBEAL2 (neurobeachin like 2)
- NFATC3 (nuclear factor of activated T cells 3)
- NLRP1 (NLR family pyrin domain containing 1)
- NOL3 (nucleolar protein 3)
- NOS1 (nitric oxide synthase 1)
- NOS2 (nitric oxide synthase 2)
- NOX4 (NADPH oxidase 4)
- OLFM1 (olfactomedin 1)
- PANX2 (pannexin 2)
- PARP1 (poly(ADP-ribose) polymerase 1)
- PLA2G4A (phospholipase A2 group IVA)
- PLAT (plasminogen activator, tissue type)
- PLD1 (phospholipase D1)
- POSTN (periostin)
- PPIF (peptidylprolyl isomerase F)
- PPP3CB (protein phosphatase 3 catalytic subunit beta)
- PRKCA (protein kinase C alpha)
- PTGS2 (prostaglandin-endoperoxide synthase 2)
- RCAN1 (regulator of calcineurin 1)
- RETNLB (resistin like beta)
- RPS6KA2 (ribosomal protein S6 kinase A2)
- SLC34A2 (solute carrier family 34 member 2)
- SLC9A1 (solute carrier family 9 member A1)
- SMAD3 (SMAD family member 3)
- SNTA1 (syntrophin alpha 1)
- STIM2 (stromal interaction molecule 2)
- TGM2 (transglutaminase 2)
- THBS1 (thrombospondin 1)
- TICAM1 (TIR domain containing adaptor molecule 1)
- TLR2 (toll like receptor 2)
- TLR4 (toll like receptor 4)
- TREM1 (triggering receptor expressed on myeloid cells 1)
- TRPV4 (transient receptor potential cation channel subfamily V member 4)
- UACA (uveal autoantigen with coiled-coil domains and ankyrin repeats)
- UCP2 (uncoupling protein 2)
- VWF (von Willebrand factor)
- WDR83 (WD repeat domain 83)
- WWTR1 (WW domain containing transcription regulator 1)

Link: http://www.informatics.jax.org/searches/Phat.cgi?id=MP:0005166
